Malignant melanoma, metastatic
Homo sapiens, DisGeNET, all sources

UMLS: C0860594
Class: Neoplastic Process

Score 0.1 to 0.3 (1):
BRAF

Score below 0.1, mostly text-mined (28):
IL2 TYR CDK4 CTLA4 CYP1A1 EGFR ERBB2 FOLH1 HSPA8 HSPB1 HSPB2 HSPD1 IL15 KIT MME NME1 NRAS ABCB1 POMC PTGS2 PRDX2 THBS2 TNF TP53 HSPB3
TBC1D9 HSPA14 TLR9
